Stem cell:Periodontal Ligament
Homo sapiens, Enrichr library CellMarker Augmented 2021

Set type: marker genes of a cell type
Resource: http://biocc.hrbmu.edu.cn/CellMarker/

Genes (20):
ALCAM, CD44, CDH1, ENG, ITGAV, ITGB1, KLF4, MCAM, MSI1, NANOG, NES, NGFR, NT5E, PDGFRA, PECAM1, POU5F1, PTPRC, SOX2, THY1, VIM
